Organism: Homo sapiens
Source: KEA3, GTEx.coexp library
Content: genes co-expressed with the kinase across GTEx samples

Co-expressed genes (300):
ACAP1, ADAM8, ADGRE2, ADGRG3, AGTRAP, ALOX5, ALOX5AP, ALPK1, ALPL, AOAH, AP5B1, APBB1IP, APOBEC3A, APOBR, AQP9, ARAP1, ARHGAP25, ARHGAP30, ARHGAP45, ARHGAP9, ARHGDIB, ARL11, ARPC1B, ARPC4, ARRB2,
B9D2, BATF, BIN2, BIN3, BST1, C16orf54, C19orf38, C1orf162, C3orf86P, C5AR2, CARD16, CARD6, CARD8-AS1, CARD9, CASP1, CASP4, CASP8, CCND3, CCNDBP1, CCR1, CCR2, CD300C, CD300LF, CD33, CD53,
CDA, CDC42SE1, CEACAM21, CEACAM3, CEACAM4, CFP, CIDEB, CKLF, CLEC4A, CLEC4E, CLEC7A, CLIC1, COP1, CORO1A, COTL1, CPPED1, CR1, CRLF3, CSF2RA, CSF2RB, CSF3R, CTSS, CXCR1, CXorf38, CYB561D2,
CYB5R4, CYBA, CYBC1, CYTH4, DDX60L, DEF6, DHRS13, DOK1, DOK3, DPEP2, EFHD2, ELF4, EMB, EVI2B, FAM157A, FCER1G, FCGR1BP, FCGR2A, FERMT3, FFAR2, FGD3, FGR, FKBP15, FMNL1, FPR1,
FPR2, FRAT1, FRAT2, FUT7, FYB1, GAPT, GIMAP2, GMFG, GMIP, GPR132, GPR141, GPR65, GPSM3, GRAP2, GRK6, H3-3A, HAUS4, HBB, HCG27, HCK, HCLS1, HK3, HLA-B, HLA-C, HPSE,
HRH2, ICAM3, IFITM2, IFNGR2, IGFLR1, IGSF6, IKZF1, IL10RB, IL17RA, IL18RAP, IL2RG, IMPDH1, IRAK4, IRF2, ITGAM, ITGAX, ITGB2, ITGB2-AS1, JAK3, JAML, KCNE3, LAPTM5, LAT2, LCP1, LCP2,
LILRA1, LILRA2, LILRA6, LILRB2, LILRB3, LINC00528, LINC00937, LINC02285, LINC02908, LITAF, LPAR2, LRRC25, LSP1, LST1, LYN, MAPK14, MCTP2, MEFV, MILR1, MOB3A, MPPE1, MSL3, MXD3, MYD88, MYO1F,
NADK, NAIP, NCF1, NCF1B, NCF1C, NCF2, NCF4, NFAM1, NFE2, NFE4, NLRC4, NLRP12, NMI, OSCAR, OSTF1, P2RY13, PARP8, PEAK3, PELATON, PGS1, PIK3CD, PIK3CD-AS1, PIK3CG, PIK3R5, PILRA,
PLBD1, PLXNC1, PPCDC, PPM1M, PPP4C, PRAM1, PROK2, PRR13, PSD4, PSMB8-AS1, PSTPIP1, PTAFR, PTPN6, PTPRC, PTPRJ, PYCARD, PYGL, RAB8A, RAC2, RASGRP4, RGL4, RGS18, RGS19, RHOG, RIN3,
RIPK3, RIPOR2, RNASE6, RNASEK, RNASEL, RNASET2, RNF135, RNF149, RPS6KA1, S100Z, S1PR4, SAMSN1, SASH3, SECTM1, SELPLG, SEMA4A, SHKBP1, SIGLEC14, SIGLEC5, SIGLEC7, SIGLEC9, SIRPB1, SIRPB2, SLA, SLC12A9,
SLC9A8, SMAP2, SNX20, SOWAHD, SP110, SPI1, ST20, ST8SIA4, STK17B, STX10, STX11, STX3, STXBP2, SUSD1, SYK, TALDO1, TASL, TBC1D10C, TBXAS1, TEPSIN, THEMIS2, TIPE2, TKT, TLR1, TLR2,
TLR6, TLR8, TMEM150B, TNFRSF10C, TNFSF13B, TNFSF8, TPK1, TREML2, TREML3P, TRIM21, TRIM25, TRMO, TSEN34, TYROBP, UNC13D, UNC93B1, USB1, VASP, VAV1, VIM-AS1, VSIR, WAS, XPO6, ZDHHC18, ZNF467

Kinase: PRKCD (protein kinase C delta)
